fgf10
Homo sapiens, Harmonizome dataset GeneRIF Biological Term Annotations

fibroblast growth factor 10. The protein encoded by this gene is a member of the fibroblast growth factor (FGF) family. FGF family members possess broad mitogenic and cell survival activities, and are involved in a variety of biological processes, including embryonic development, cell growth, morphogenesis, tissue repair, tumor growth and invasion. This protein exhibits mitogenic activity for keratinizing epidermal cells, but essentially no activity for fibroblasts, which is similar to the biological activity of FGF7. Studies of the mouse homolog of suggested that this gene is required for embryonic epidermal morphogenesis including brain development, lung morphogenesis, and initiation of lim bud formation. This gene is also implicated to be a primary factor in the process of wound healing. [provided by RefSeq, Jul 2008] (NCBI Entrez Gene Database, 2255)

Set type: biological term
Association: gene-biological term associations from literature-supported statements describing functions of genes
Measurement: association by literature curation

Genes (14):
BMP4 CTTN FGF1 FGF10 FGF18 FGF3 FGF7 FGFR1 FGFR2 GREM1 ISL1 SHH TGFB1 WNT5A
